Uremia
Homo sapiens, Comparative Toxicogenomics Database

Identifier: MESH:D014511

Marker or mechanism genes (16):
- NOS3 (nitric oxide synthase 3): PMID 19092814
- FLT1 (fms related receptor tyrosine kinase 1): PMID 19092814
- MGP (matrix Gla protein): PMID 19092814
- TGFB1 (transforming growth factor beta 1): PMID 19092814
- BMP2 (bone morphogenetic protein 2): PMID 19092814
- PTH (parathyroid hormone): PMID 2051637
- RUNX2 (RUNX family transcription factor 2): PMID 19092814
- KDR (kinase insert domain receptor): PMID 19092814
- TNFRSF11B (TNF receptor superfamily member 11b): PMID 19092814
- ICAM1 (intercellular adhesion molecule 1): PMID 17347482
- VCAM1 (vascular cell adhesion molecule 1): PMID 17347482
- TGFBR1 (transforming growth factor beta receptor 1): PMID 19092814
- SPARC (secreted protein acidic and cysteine rich): PMID 19092814
- VDR (vitamin D receptor): PMID 19092814
- SPP1 (secreted phosphoprotein 1): PMID 19092814
- SGK1 (serum/glucocorticoid regulated kinase 1): PMID 18768591

Therapeutic target genes (1):
- EPO (erythropoietin): PMID 12675867
